Cell type: Microfold cells
Species: Homo sapiens
Database: PanglaoDB
Organ: GI tract
Germ layer: Endoderm

Canonical markers (30):
AHR, ANXA5, CCL20, CTSD, CTSH, CXCL16, CYBA, EHF, FABP5, FOSL2, FOXP4, GJB2, GP2, IRF2, IRF6, MARCKSL1, MFGE8, MIER3, MTF1, NFIB, NFIC, ONECUT2, PGLYRP1, RAC2, RELB,
SOX8, SPIB, TMPRSS2, TNFAIP2, TULP4
